# Palmar-plantar erythrodysesthesia syndrome

Organism: Homo sapiens
Source: DisGeNET, all sources
Class: Disease or Syndrome

Score below 0.1, mostly text-mined (11):
DPYD, GPT, VEGFA, BRAF, CDA, MTHFR, ABCB1, MAP2K7, APOBEC3B, AUTS2, ENOSF1

UMLS: C0549410
